Corpus callosum agenesis
Homo sapiens, Enrichr library Rare Diseases AutoRIF ARCHS4 Predictions

Set type: genes associated with a disease
Resource: https://amp.pharm.mssm.edu/geneshot/

Genes (200):
ABAT, ABI2, ADCY1, ADD2, ADGRB2, ADGRL1, ADGRL2, AFDN, AGAP1, AGPAT4, ANK2, APBB1, APLP1, APP, ARHGAP21, ARHGAP33, ARHGAP35, ARHGEF25, ARNT2, ASPNAT, ATN1, ATP1A3, ATP1B2, AUTS2, B3GAT1,
B4GALNT4, B4GAT1, BCL9, BRSK1, BRSK2, BSN, C14orf132, CACHD1, CACNG7, CADM3, CADM4, CBX1, CBX5, CDC42BPB, CDH2, CDON, CELF3, CELSR2, CELSR3, CHD7, CKAP5, CKB, CLASP1, CLIP2, CLIP3,
CLSTN3, CNTFR, CNTNAP2, COL4A5, CORO2B, CSNK1E, CTIF, CTNND2, DAB2IP, DBN1, DCHS1, DCLK1, DCLK2, DCTN1, DIRAS1, DLG4, DOCK3, DPYSL3, DPYSL4, DPYSL5, DYNC1H1, DYNC1LI2, DYNLL2, ENAH, ENC1,
ENO2, EPB41L1, FAM131B, FAM168A, FAM171A1, FAM171A2, FEZ1, FGFR1, FMNL2, FNBP1L, FZD3, GABBR1, GALNT17, GDI1, GLI3, GNAO1, GPRC5B, GRIK5, GTF2IP4, HIP1, HIPK2, HNRNPA0, HS6ST1, IGF2BP1, IGFBP2,
IGLON5, IL17RD, ITSN1, KAZN, KCNQ2, KIF1A, KIF1B, KIF21A, KIF3C, KIF5A, LLGL1, LMTK3, LRP6, LRRC4B, LRRN1, MAGED4B, MAGI1, MAP2, MAP4, MAP4K4, MAPK8IP1, MAPT, MARCKSL1, MEGF8, MEIS3,
MPDZ, MTCL2, MTSS2, MYH10, NAV2, NCAM1, NCS1, NDRG4, NEO1, NFASC, NINL, NLGN2, NRXN2, NYAP1, OLFM2, PAFAH1B1, PDZD4, PFN2, PIANP, PODXL2, POU3F3, PRR36, PRRC2B, PSD3, PTMS,
PTPRD, PTPRG, PTPRS, QKI, RAB6B, RBFOX2, RCOR2, RIMS3, ROBO1, RP5-1187M17.10, RTL6, SALL1, SALL2, SCRN1, SEMA6A, SEPTIN3, SHC3, SLC22A17, SPAG9, SPIN1, SPTAN1, SPTBN2, SREBF2, SSBP3, STOX2,
SV2A, SYNGAP1, SYT11, TAFA5, TENM3, TMEFF1, TMEM151B, TNPO2, TRIM2, TUB, TUBB, UNC13A, USP22, VANGL2, WASF3, WSCD1, YLPM1, YWHAE, YWHAG, ZFYVE9, ZIC1, ZNF423, ZNF462, ZNF532, ZNF704
